# RNA polymerase I preinitiation complex assembly

Organism: Canis lupus familiaris
Source: Gene Ontology annotations
Aspect: biological process
Evidence codes: IEA electronic annotation

The formation of a large multiprotein-DNA complex that self-assembles on gene promoter through the sequential recruitment of the general initiation factors that compose the preinitiation complex (PIC) (which includes including UBF, SL1, RRN3 and TBP in human). The PIC engages RNA polymerase I on its DNA template strand and sparks polymerization of the first few RNA nucleotides.

Genes annotated directly: involved in, IEA (5):
A0A8I3RYZ5, TAF1B, TAF1C, TBP, SMARCB1

Identifier: GO:0001188
Synonyms: RNA polymerase I transcriptional preinitiation complex assembly
Parent terms: is a transcription preinitiation complex assembly; part of transcription initiation at RNA polymerase I promoter
